GO term: extracellular matrix binding
Species: Candida albicans SC5314
Database: Gene Ontology annotations
Description: Binding to a component of the extracellular matrix.
Identifier: GO:0050840
Synonyms: extracellular matrix constituent binding
Parent terms: is a binding
Child terms with annotated genes: laminin binding (2)
Aspect: molecular function
Evidence codes: IDA direct assay; IMP mutant phenotype

Genes annotated directly (1):
- TDH3 (glyceraldehyde-3-phosphate dehydrogenase (phosphorylating)): enables, IDA PMID:10481087; IDA PMID:9573088; IMP PMID:9573088

Further genes annotated to more specific terms (1):
- ALS1 (adhesin factor ALS1)
